# L-alanine:2-oxoglutarate transaminase activity

Organism: Dictyostelium discoideum
Source: Gene Ontology annotations
Aspect: molecular function
Evidence codes: IEA electronic annotation

Catalysis of the reaction: L-alanine + 2-oxoglutarate = pyruvate + L-glutamate.

Genes annotated directly (1):
- DDB_G0285899 (alanine aminotransferase): enables, IEA

Identifier: GO:0004021
Synonyms: L-alanine:2-oxoglutarate aminotransferase activity
Parent terms: is a L-alanine:oxo-acid transaminase activity
